alpha-aminoadipate acetyltransferase activity
Danio rerio, Gene Ontology annotations

Catalysis of the reaction: alpha-aminoadipate + acetyl-CoA = N2-acetyl-alpha-aminoadipate + coenzyme A.

Identifier: GO:0043741
Parent terms: is a N-acetyltransferase activity
Aspect: molecular function
Evidence codes: IMP mutant phenotype

Genes annotated directly (1):
- aldh7a1 (aldehyde dehydrogenase 7 family, member A1): enables, IMP PMID:29053735
